prostate cancer (part 2 of 2)
Mus musculus, Rat Genome Database disease ontology annotations

A male reproductive organ cancer that is located in the prostate.

Identifier: DOID:10283
Synonyms: cancer of prostate; cancer of the prostate; malignant tumor of prostate; malignant tumor of the prostate; prostate cancers; prostatic cancer
Parent terms: is a male reproductive organ cancer; is a Prostatic Neoplasms
Child terms with annotated genes: prostate carcinoma (146); Prostate Cancer, Somatic (5); Prostate Cancer/Brain Cancer Susceptibility (1); Familial Prostate Cancer (620)
Further genes annotated only to more specific terms: 657
Evidence codes: IAGP association of genotype and phenotype; IMP mutant phenotype; ISO sequence orthology

Genes annotated directly, continued:
- Myc: severity, ISO PMID:20140016 | susceptibility, ISO PMID:18483343
- Mycbp2 (MYC binding protein 2, E3 ubiquitin protein ligase): ISO from ClinVar; ISO from ClinVar PMID:23265383 | disease progression, ISO PMID:26408707
- Myh3: ISO from ClinVar PMID:23265383; ISO from ClinVar PMID:25741868
- Myh8: ISO from ClinVar PMID:23265383
- Myhas: ISO from ClinVar PMID:23265383
- Mylk: ISO from ClinVar; ISO from ClinVar PMID:23265383
- Myo16: ISO from ClinVar; ISO from ClinVar PMID:23265383
- Myo1a: ISO from ClinVar; ISO from ClinVar PMID:23265383
- Myo6 (myosin VI): ISO PMID:18543251
- Myocd: ISO from ClinVar PMID:23265383
- Myot: ISO from ClinVar PMID:23265383
- Myrf: ISO from ClinVar; ISO from ClinVar PMID:23265383
- Napb: ISO from ClinVar; ISO from ClinVar PMID:23265383
- Nat1: susceptibility, ISO PMID:12355549
- Nat2: susceptibility, ISO PMID:12355549
- Nbn: ISO from ClinVar PMID:23265383; ISO from ClinVar PMID:25741868 | susceptibility, ISO PMID:14973119
- Ncoa1: disease progression, ISO PMID:14871982
- Ncoa2: ISO PMID:20166126
- Ncoa3: ISO PMID:20166126
- Ncoa4: ISO PMID:12368219 | severity, ISO PMID:15166229
- Necap2: ISO from ClinVar; ISO from ClinVar PMID:23265383
- Nek9 (NIMA (never in mitosis gene a)-related expressed kinase 9): ISO from ClinVar; ISO from ClinVar PMID:23265383
- Nelfcd (negative elongation factor complex member C/D, Th1l): disease progression, ISO PMID:19945309
- Nell1: ISO from ClinVar; ISO from ClinVar PMID:23265383
- Neto2: ISO from ClinVar; ISO from ClinVar PMID:23265383
- Nfkb1: susceptibility, ISO PMID:26068031; ISO PMID:26788504 | treatment, ISO PMID:28797847
- Nfkbia: ISO from ClinVar; ISO PMID:28041912 | disease progression, ISO PMID:23093296 | susceptibility, ISO PMID:26068031
- Nhs: ISO from ClinVar PMID:28492532
- Nkain2: ISO PMID:27588475
- Nlrp1a (NLR family, pyrin domain containing 1A): ISO from ClinVar PMID:23265383; ISO from ClinVar PMID:28492532
- Nmd3: ISO from ClinVar; ISO from ClinVar PMID:23265383
- Nos3: disease progression, ISO PMID:16458450
- Notch3: ISO from ClinVar PMID:15364702
- Nr3c1: ISO from ClinVar; ISO from ClinVar PMID:23265383
- Nras: disease progression, ISO PMID:18334737
- Ntn4: ISO from ClinVar; ISO from ClinVar PMID:23265383
- Nwd1 (NACHT and WD repeat domain containing 1): ISO from ClinVar; ISO from ClinVar PMID:23265383
- Ogg1: susceptibility, ISO PMID:19914098; ISO PMID:24649009
- Ola1: ISO from ClinVar; ISO from ClinVar PMID:23265383
- Olfml3: ISO from ClinVar; ISO from ClinVar PMID:23265383
- Or2t1: ISO from ClinVar; ISO from ClinVar PMID:23265383
- Or2z9: ISO from ClinVar; ISO from ClinVar PMID:23265383
- Or4c12b: ISO from ClinVar; ISO from ClinVar PMID:23265383
- Or5ac16: ISO from ClinVar; ISO from ClinVar PMID:23265383
- Or6k2: ISO from ClinVar; ISO from ClinVar PMID:23265383
- Or8k40: ISO from ClinVar; ISO from ClinVar PMID:23265383
- Oxa1l: ISO from ClinVar; ISO from ClinVar PMID:23265383
- Pakap: ISO from ClinVar; ISO from ClinVar PMID:23265383
- Pard3: ISO from ClinVar; ISO from ClinVar PMID:23265383
- Pcdha1: ISO from ClinVar PMID:23265383
- Pcdha2: ISO from ClinVar PMID:23265383
- Pcdha3: ISO from ClinVar PMID:23265383
- Pcdha4 (protocadherin alpha 4): ISO from ClinVar PMID:23265383
- Pcdha5 (protocadherin alpha 5): ISO from ClinVar PMID:23265383
- Pcdha6 (protocadherin alpha 6): ISO from ClinVar PMID:23265383
- Pcdha7: ISO from ClinVar PMID:23265383
- Pcdha8: ISO from ClinVar PMID:23265383
- Pcdha9: ISO from ClinVar PMID:23265383
- Pcdhb1: ISO from ClinVar PMID:23265383
- Pcnx1: ISO from ClinVar; ISO from ClinVar PMID:23265383
- Pde1c (phosphodiesterase 1C): ISO from ClinVar; ISO from ClinVar PMID:23265383
- Pde6b: ISO from ClinVar; ISO from ClinVar PMID:23265383
- Pde7b (phosphodiesterase 7B): ISO from ClinVar; ISO from ClinVar PMID:23265383
- Pdgfrb: ISO PMID:17854058
- Pdp2: ISO from ClinVar; ISO from ClinVar PMID:23265383
- Pdpk1: treatment, ISO PMID:26294745
- Pebp1: ISO PMID:18722266
- Pgpep1: ISO from ClinVar; ISO from ClinVar PMID:23265383
- Phf2: ISO from ClinVar; ISO from ClinVar PMID:23265383
- Phf8: ISO PMID:22120715
- Phlpp1: disease progression, ISO PMID:18336616
- Pigh: ISO from ClinVar PMID:23265383
- Pik3ca: ISO from ClinVar PMID:17376864
- Pik3cb: disease progression, ISO PMID:18372911 | treatment, ISO PMID:20103642
- Pik3r1 (phosphoinositide-3-kinase regulatory subunit 1): ISO from ClinVar; ISO from ClinVar PMID:23265383 | disease progression, ISO PMID:18336616
- Pik3r2 (phosphoinositide-3-kinase regulatory subunit 2): ISO PMID:26677064
- Pkd2l1: ISO from ClinVar; ISO from ClinVar PMID:23265383
- Pkhd1: ISO from ClinVar PMID:23265383
- Plau: severity, ISO PMID:10024688
- Plb1: ISO from ClinVar; ISO from ClinVar PMID:23265383
- Plcb4: ISO from ClinVar; ISO from ClinVar PMID:23265383
- Pmepa1: disease progression, ISO PMID:12907594
- Pms2: disease progression, ISO PMID:19124481
- Pnliprp1: ISO PMID:11384102
- Podn: ISO from ClinVar; ISO from ClinVar PMID:23265383
- Pole (polymerase (DNA directed), epsilon): ISO from ClinVar PMID:26467025
- Polk: ISO from ClinVar PMID:25741868
- Poln: ISO from ClinVar; ISO from ClinVar PMID:23265383
- Pon1: ISO PMID:23768700
- Ppp1r3c: ISO from ClinVar; ISO from ClinVar PMID:23265383
- Ppp2ca: ISO from ClinVar; ISO PMID:18336616
- Ppp2r5c (protein phosphatase 2, regulatory subunit B', gamma): ISO from ClinVar; ISO from ClinVar PMID:23265383
- Ppp6r2: ISO from ClinVar; ISO from ClinVar PMID:23265383
- Pprc1: ISO from ClinVar; ISO from ClinVar PMID:23265383
- Prex1: ISO PMID:19305425
- Prex2: ISO from ClinVar; ISO from ClinVar PMID:23265383
- Prkd1: ISO from ClinVar; ISO from ClinVar PMID:23265383
- Prph2: ISO from ClinVar; ISO from ClinVar PMID:23265383
- Prss22: ISO from ClinVar; ISO from ClinVar PMID:23265383
- Psmc1: ISO from ClinVar; ISO from ClinVar PMID:23265383
- Pten: IAGP from MouseDO; ISO from OMIM; ISO from ClinVar PMID:10232405; 2 more | disease progression, ISO PMID:17700571; ISO PMID:18336616
- Ptgs2: susceptibility, ISO PMID:26788504
- Ptk2: ISO PMID:12242727
- Ptk2b: severity, ISO PMID:11204274
- Ptpn21: ISO from ClinVar; ISO from ClinVar PMID:23265383
- Ptpn3 (protein tyrosine phosphatase, non-receptor type 3): ISO from ClinVar; ISO from ClinVar PMID:23265383
- Ptprd: ISO from ClinVar; ISO from ClinVar PMID:23265383
- Ptprn2 (protein tyrosine phosphatase receptor type N polypeptide 2): ISO from ClinVar; ISO from ClinVar PMID:23265383
- Pycr3: ISO from ClinVar; ISO from ClinVar PMID:23265383
- Rab11fip4: ISO from ClinVar; ISO from ClinVar PMID:23265383
- Rab33a: ISO from ClinVar PMID:23265383
- Rac2: ISO from ClinVar; ISO from ClinVar PMID:23265383
- Rad51c: ISO from ClinVar PMID:20400964
- Raf1: disease progression, ISO PMID:15666389
- Raph1: ISO from ClinVar; ISO from ClinVar PMID:23265383
- Rasal2: ISO from ClinVar; ISO from ClinVar PMID:23265383
- Rassf1 (Ras association (RalGDS/AF-6) domain family member 1): disease progression, ISO PMID:17960617
- Rb1: ISO PMID:18383208
- Rbak: ISO from ClinVar PMID:23265383
- Rergl: ISO from ClinVar; ISO from ClinVar PMID:23265383
- Rhobtb2: ISO from ClinVar; ISO from ClinVar PMID:23265383
- Ripor3: ISO from ClinVar; ISO from ClinVar PMID:23265383
- Rlim: ISO from ClinVar; ISO from ClinVar PMID:23265383
- Rnasel: ISO PMID:12415269; ISO PMID:15040862; ISO from ClinVar PMID:25741868
- Rpl10l: ISO from ClinVar; ISO from ClinVar PMID:23265383
- Rpusd1: ISO from ClinVar; ISO from ClinVar PMID:23265383
- Rtel1: susceptibility, ISO PMID:31762827
- Rubcnl: ISO from ClinVar; ISO from ClinVar PMID:23265383
- S100a3: ISO from ClinVar PMID:23265383
- Safb2: ISO from ClinVar; ISO from ClinVar PMID:23265383
- Sbno1: ISO from ClinVar; ISO from ClinVar PMID:23265383
- Scnn1a: ISO from ClinVar; ISO from ClinVar PMID:23265383
- Scrn1: ISO from ClinVar; ISO from ClinVar PMID:23265383
- Scube3: ISO from ClinVar; ISO from ClinVar PMID:23265383
- Sdhc: ISO from ClinVar PMID:25741868
- Sdk1: ISO from ClinVar; ISO from ClinVar PMID:23265383
- Serpinb3a: ISO from ClinVar; ISO from ClinVar PMID:23265383
- Setd5: ISO from ClinVar PMID:24680889 | severity, ISO PMID:30616239
- Setdb1: ISO PMID:24556744
- Sez6l: ISO from ClinVar; ISO from ClinVar PMID:23265383
- Sf3b3: ISO from ClinVar; ISO from ClinVar PMID:23265383
- Sgk3: ISO from ClinVar PMID:23265383
- Shcbp1l: ISO from ClinVar; ISO from ClinVar PMID:23265383
- Sirt1: disease progression, ISO PMID:23038275
- Sis: ISO from ClinVar; ISO from ClinVar PMID:23265383
- Skic3: ISO from ClinVar; ISO from ClinVar PMID:23265383
- Skp2: disease progression, ISO PMID:19450994
- Slc13a3: ISO from ClinVar PMID:23265383; ISO from ClinVar PMID:25741868
- Slc16a2: ISO from ClinVar; ISO from ClinVar PMID:23265383
- Slc25a22: ISO from ClinVar; ISO from ClinVar PMID:23265383
- Slc25a32: ISO from ClinVar PMID:28492532
- Slc25a47: ISO from ClinVar; ISO from ClinVar PMID:23265383
- Slc34a1: ISO from ClinVar; ISO from ClinVar PMID:23265383
- Slc35c1: ISO from ClinVar; ISO from ClinVar PMID:23265383
- Slc35g1 (solute carrier family 35, member G1): ISO from ClinVar; ISO from ClinVar PMID:23265383
- Slc46a3: ISO from ClinVar; ISO from ClinVar PMID:23265383
- Slc5a2: ISO from ClinVar PMID:23265383; ISO from ClinVar PMID:25741868
- Slc5a7: ISO from ClinVar; ISO from ClinVar PMID:23265383
- Slc6a9: ISO from ClinVar PMID:23265383; ISO from ClinVar PMID:28492532
- Slc8a3: ISO from ClinVar; ISO from ClinVar PMID:23265383
- Slco1b2: disease progression, ISO PMID:21625523
- Smad3: disease progression, ISO PMID:17908958
- Smad9: ISO PMID:15042598
- Smarca2: disease progression, ISO PMID:17075831
- Smarca4: disease progression, ISO PMID:17075831
- Smug1: ISO from ClinVar; ISO from ClinVar PMID:23265383
- Snrpe: severity, ISO PMID:22740892
- Sorbs1: ISO from ClinVar; ISO from ClinVar PMID:23265383
- Sorcs1: ISO from ClinVar; ISO from ClinVar PMID:23265383
- Sos1: ISO PMID:19724911
- Sox9: ISO from ClinVar; ISO from ClinVar PMID:23265383
- Spata18: ISO from ClinVar; ISO from ClinVar PMID:23265383
- Specc1l: ISO from ClinVar PMID:23265383
- Spink1: severity, ISO PMID:17306443
- Spop: ISO from ClinVar PMID:23265383; ISO from ClinVar PMID:24508459
- Src: disease progression, ISO PMID:19447874
- Srd5a1: ISO PMID:16818707 | disease progression, ISO PMID:17720776
- Srd5a2: ISO PMID:12949937 | susceptibility, ISO PMID:10501358
- Srebf2: ISO PMID:15026365 | disease progression, ISO PMID:15026365
- Ssbp2: ISO from ClinVar; ISO from ClinVar PMID:23265383
- St8sia6: ISO from ClinVar; ISO from ClinVar PMID:23265383
- Stat3: treatment, ISO PMID:15374974
- Stat5a: disease progression, ISO PMID:23660011
- Stat6: disease progression, ISO PMID:17705178
- Stk11: ISO from ClinVar PMID:25741868
- Stx8: ISO from ClinVar; ISO from ClinVar PMID:23265383
- Stxbp1: ISO from ClinVar; ISO from ClinVar PMID:23265383
- Sufu: ISO from ClinVar PMID:23265383; ISO from ClinVar PMID:28492532
- Sult1a1: ISO PMID:14973106
- Sult2a1: severity, ISO PMID:22542949
- Sv2b: ISO from ClinVar; ISO from ClinVar PMID:23265383
- Sycp2: ISO from ClinVar; ISO from ClinVar PMID:23265383
- Syngr1: ISO from ClinVar; ISO from ClinVar PMID:23265383
- Tcf3: severity, ISO PMID:22564737
- Tcf7: severity, ISO PMID:28220803
- Tcf7l2: ISO PMID:24961829 | disease progression, ISO PMID:25678841
- Terc (telomerase RNA component): ISO PMID:14614009
- Tert: ISO PMID:17108213
- Tex14: ISO from ClinVar; ISO from ClinVar PMID:23265383
- Tff1: ISO PMID:10458410 | disease progression, ISO PMID:16467092
- Tff2: disease progression, ISO PMID:16467092
- Tff3: disease progression, ISO PMID:16467092
- Tfrc: ISO PMID:15514585
- Tg: ISO from ClinVar; ISO from ClinVar PMID:23265383
- Tgfb1: ISO PMID:1289674
- Tgfbr3: ISO from ClinVar; ISO from ClinVar PMID:23265383
- Thbs1: ISO PMID:16076702
- Thbs3: ISO from ClinVar PMID:23265383
- Thrb: ISO PMID:18336598
- Timp2: ISO PMID:17325663 | disease progression, ISO PMID:18329693
- Timp3: disease progression, ISO PMID:15928670
- Tle5: ISO PMID:28178391
- Tlr2: susceptibility, ISO PMID:22311043
- Tmeff2: ISO PMID:15299075 | disease progression, ISO PMID:16500022
- Tmem183a: ISO from ClinVar; ISO from ClinVar PMID:23265383
- Tmem230: ISO from ClinVar; ISO from ClinVar PMID:23265383
- Tmem94 (transmembrane protein 94): ISO from ClinVar; ISO from ClinVar PMID:23265383
- Tnf: ISO PMID:19851870
- Tnfrsf8 (tumor necrosis factor receptor superfamily, member 8): ISO from ClinVar; ISO from ClinVar PMID:23265383
- Top2a: ISO PMID:18347174
- Topors (topoisomerase I binding, arginine/serine-rich): ISO from ClinVar; ISO from ClinVar PMID:23265383
- Trf: ISO from ClinVar; ISO from ClinVar PMID:23265383
- Trim28: ISO from ClinVar; ISO from ClinVar PMID:23265383
- Trim34a: ISO from ClinVar PMID:23265383
- Trim5 (tripartite motif-containing 5): ISO from ClinVar PMID:23265383
- Triml1: ISO from ClinVar; ISO from ClinVar PMID:23265383
- Trip12: ISO from ClinVar; ISO from ClinVar PMID:23265383
- Trp53: ISO from ClinVar PMID:12826609 | disease progression, ISO PMID:18225585
- Trp63: ISO from ClinVar PMID:23265383; ISO from ClinVar PMID:28492532
- Trp73: ISO PMID:15492805
- Trpc1: ISO from ClinVar; ISO from ClinVar PMID:23265383
- Trpc4: ISO from ClinVar; ISO from ClinVar PMID:23265383
- Trpm3: ISO from ClinVar; ISO from ClinVar PMID:23265383
- Trrap: ISO from ClinVar; ISO from ClinVar PMID:23265383
- Tsg101: ISO PMID:9444960
- Tshz3: ISO from ClinVar; ISO from ClinVar PMID:23265383
- Tsnaxip1: ISO from ClinVar; ISO from ClinVar PMID:23265383
- Tspan5: ISO from ClinVar; ISO from ClinVar PMID:23265383
- Ulk2: ISO from ClinVar; ISO from ClinVar PMID:23265383
- Urb2: ISO from ClinVar; ISO from ClinVar PMID:23265383
- Usf2: ISO from ClinVar; ISO from ClinVar PMID:23265383
- Ush2a: ISO from ClinVar PMID:23265383
- Usp48: ISO from ClinVar; ISO from ClinVar PMID:23265383
- Vcan: ISO from ClinVar PMID:23265383
- Vdac1: ISO PMID:28977864
- Vdr: susceptibility, ISO PMID:19255064
- Vegfa: ISO PMID:19576799
- Vhl: ISO from ClinVar PMID:20952280
- Vkorc1l1: ISO from ClinVar; ISO from ClinVar PMID:23265383
- Wdr49: ISO from ClinVar; ISO from ClinVar PMID:23265383
- Wfdc1: ISO PMID:15305342 | disease progression, ISO PMID:15305341
- Wif1: ISO PMID:14517837
- Wnt2: ISO PMID:14517837
- Xiap: ISO PMID:19415464 | disease progression, ISO PMID:17947468
- Xrcc1: susceptibility, ISO PMID:17491266
- Ythdc2 (YTH domain containing 2): ISO from ClinVar; ISO from ClinVar PMID:23265383
- Zdhhc8: ISO from ClinVar; ISO from ClinVar PMID:23265383
- Zfhx3: ISO from OMIM | susceptibility, ISO PMID:15750593; ISO PMID:16637072
- Zfp184: ISO from ClinVar; ISO from ClinVar PMID:23265383
- Zfp287: ISO from ClinVar; ISO from ClinVar PMID:23265383
- Zfp39: ISO from ClinVar PMID:23265383; ISO from ClinVar PMID:25741868
- Zfp553: ISO from ClinVar; ISO from ClinVar PMID:23265383
- Zfp773: ISO from ClinVar; ISO from ClinVar PMID:23265383
- Zkscan1: ISO from ClinVar; ISO from ClinVar PMID:23265383
- Zmat3: ISO from ClinVar; ISO from ClinVar PMID:23265383
- Zscan2: ISO from ClinVar; ISO from ClinVar PMID:23265383

Genes annotated directly: IAGP from MouseDO (4):
- Kras (Kras proto-oncogene, GTPase)
- Tgfbr2 (transforming growth factor, beta receptor II)
- Msmb (beta-microseminoprotein)
- Nkx3-1 (NK3 homeobox 1)

Genes annotated directly: ISO from ClinVar (69):
- Pak4 (p21 (RAC1) activated kinase 4)
- Kprp (keratinocyte expressed, proline-rich)
- Fbxl5 (F-box and leucine-rich repeat protein 5)
- Lmln (leishmanolysin-like (metallopeptidase M8 family))
- Tubb3 (tubulin, beta 3 class III)
- Umodl1 (uromodulin-like 1)
- Uvrag (UV radiation resistance associated gene)
- Dock5 (dedicator of cytokinesis 5)
- Taok3 (TAO kinase 3)
- Zfp560 (zinc finger protein 560)
- Aldh9a1 (aldehyde dehydrogenase 9, subfamily A1)
- Larp1b (La ribonucleoprotein 1B)
- Mcc (mutated in colorectal cancers)
- Pitx2 (paired-like homeodomain transcription factor 2)
- Tmco5a (transmembrane and coiled-coil domains 5A)
- Lrp1 (low density lipoprotein receptor-related protein 1)
- Dock2 (dedicator of cyto-kinesis 2)
- Usp28 (ubiquitin specific peptidase 28)
- Mtbp (MDM2 binding protein)
- Cttnbp2 (cortactin binding protein 2)
- Ddx60 (DExD/H box helicase 60)
- Ibtk (inhibitor of Bruton agammaglobulinemia tyrosine kinase)
- Itih5 (inter-alpha-trypsin inhibitor, heavy chain 5)
- Smarcc2 (SWI/SNF related BAF chromatin remodeling complex subunit C2)
- Pdk4 (pyruvate dehydrogenase kinase, isoenzyme 4)
- E2f1 (E2F transcription factor 1)
- Rcc2 (regulator of chromosome condensation 2)
- Unc79 (unc-79 homolog)
- Chic1 (cysteine-rich hydrophobic domain 1)
- Serpinb13 (serine (or cysteine) peptidase inhibitor, clade B (ovalbumin), member 13)
- Arhgef40 (Rho guanine nucleotide exchange factor 40)
- Get3 (guided entry of tail-anchored proteins factor 3, ATPase)
- Rapgefl1 (Rap guanine nucleotide exchange factor (GEF)-like 1)
- Cd2 (CD2 antigen)
- Col24a1 (collagen, type XXIV, alpha 1)
- Myo18a (myosin XVIIIA)
- Rps6kc1 (ribosomal protein S6 kinase C1)
- Pik3cg (phosphatidylinositol-4,5-bisphosphate 3-kinase catalytic subunit gamma)
- Rundc1 (RUN domain containing 1)
- Bnip5 (BCL2 interacting protein 5)
- Plekha4 (pleckstrin homology domain containing A4)
- Abtb3 (ankyrin repeat and BTB domain containing 3)
- Slc30a2 (solute carrier family 30 (zinc transporter), member 2)
- Chd2 (chromodomain helicase DNA binding protein 2)
- Plekhg1 (pleckstrin homology and RhoGEF domain containing G1)
- Grid1 (glutamate receptor, ionotropic, delta 1)
- Sack1c (scaffolding CK1 anchoring protein C)
- Mtnap1 (mitochondrial nucleoid associated protein 1)
- Dhdh (dihydrodiol dehydrogenase)
- Hepacam2 (HEPACAM family member 2)
- Ppip5k2 (diphosphoinositol pentakisphosphate kinase 2)
- Mamld1 (mastermind-like domain containing 1)
- Pde3a (phosphodiesterase 3A, cGMP inhibited)
- Skil (SKI-like proto-oncogene)
- Cabin1 (calcineurin binding protein 1)
- Lcor (ligand dependent nuclear receptor corepressor)
- Elovl5 (ELOVL fatty acid elongase 5)
- Dis3l (DIS3 like exosome 3'-5' exoribonuclease)
- Ankrd12 (ankyrin repeat domain 12)
- Ddx50 (DExD box helicase 50)
- Sgsm2 (small G protein signaling modulator 2)
- Or1s2 (olfactory receptor family 1 subfamily S member 1)
- Capstert (catsper channel auxiliary subunit tau)
- Kntc1 (kinetochore associated 1)
- Epsti1 (epithelial stromal interaction 1)
- Oit3 (oncoprotein induced transcript 3)
- Emilin1 (elastin microfibril interfacer 1)
- Wdfy3 (WD repeat and FYVE domain containing 3)
- Babam2 (BRISC and BRCA1 A complex member 2)

Shown not to apply (8):
- Ar : no association, ISO PMID:15479493
- Brca1 : no association, ISO PMID:10398279
- Comt : no association, ISO PMID:17507624
- Fgfr2 : no association, ISO PMID:11069376
- Igfbp3 : no association, ISO PMID:15006930
- Nfkbia : no association, ISO PMID:26068031; ISO PMID:26834482
- Smarca4 : no association, ISO PMID:12684665
- Sult2a1 : no association, ISO PMID:16617014
